regulation of lipid transport by positive regulation of transcription from RNA polymerase II promoter
Homo sapiens, miEAA, miRPathDB GO Biological process mature

microRNAs (1):
hsa-miR-21-5p
